Organism: Macaca mulatta
Source: Gene Ontology annotations
Aspect: biological process
Evidence codes: IBA biological aspect of ancestor; IEA electronic annotation

Genes annotated directly (6):
- DNAJC6 (DnaJ heat shock protein family (Hsp40) member C6): involved in, IEA
- GIT1 (GIT ArfGAP 1): involved in, IBA
- GIT2 (GIT ArfGAP 2): involved in, IBA
- OTOF (otoferlin): involved in, IBA
- SH3GL1 (SH3 domain containing GRB2 like 1, endophilin A2): involved in, IEA
- SYNJ1 (synaptojanin 1): involved in, IEA

Further genes annotated to more specific terms (36):
AP3B2 AP2B1 AMPH SH3GL2 PACSIN1 MX1 DIAPH1 SNCB AP2A2 SNCA MX2 A0A1D5QGH4 OPHN1 VAMP2 DNM3 AP3M2 EPS15L1 EPHX4 ITSN2 NLGN3 AP2A1 FCHO2 SYNJ2 BLTP1 STON2
SNCG AP3D1 CANX STX1A DNM1 PIK3C3 CAPN2 DNM2 BLOC1S6 AP2M1 ITSN1

GO term: synaptic vesicle recycling
The trafficking of synaptic vesicles from the pre-synaptic membrane so the vesicle can dock and prime for another round of exocytosis and neurotransmitter release. Recycling occurs after synaptic vesicle exocytosis, and is necessary to replenish presynaptic vesicle pools, sustain transmitter release and preserve the structural integrity of the presynaptic membrane. Recycling can occur following transient fusion with the presynaptic membrane (kiss and run), or via endocytosis of presynaptic membrane.
Identifier: GO:0036465
Parent terms: is a transport; is a establishment of localization in cell; part of synaptic vesicle cycle
Child terms with annotated genes: synaptic vesicle recycling via endosome (5); synaptic vesicle endocytosis (37)
